Signature: Lung_Landi10_11genes
Species: Homo sapiens
Database: GeneSigDB
Description: SuppTable 9c: MicroRNAs associated with mortality risk for adenocarcinoma (All stages global p=0.27; early stages global p=0.20 for unadjusted analyses)
Tissue: Lung
Study organism: Human
Platform: miRNA Array
Source paper: PMID 20068076, SuppTable9c1

Genes (10):
MIR92B, MIR107, MIR98, MIR222, MIR34B, MIR564, MIR449A, MIR103A1, MIR34C, MIR206
